Gene list: Human Inh L1 VIP KLHDC8B
Species: Homo sapiens
Database: Enrichr library Allen Brain Atlas 10x scRNA 2021
Set type: marker genes of a cell type
Resource: https://portal.brain-map.org/

Up-regulated or higher (30):
- ADAM12 (ADAM metallopeptidase domain 12)
- ARHGAP29 (Rho GTPase activating protein 29)
- BTBD3 (BTB domain containing 3)
- BTG1 (BTG anti-proliferation factor 1)
- CCNG2 (cyclin G2)
- CERS5 (ceramide synthase 5)
- EPHA5-AS1 (EPHA5 antisense RNA 1)
- ERO1A (endoplasmic reticulum oxidoreductase 1 alpha)
- FOXG1-AS1 (FOXG1 antisense RNA 1)
- KITLG (KIT ligand)
- LINC01470 (long independently transcribed non-coding RNA 1470)
- LINC01619 (long independently transcribed non-coding RNA 1619)
- LOC101928870
- LOC101929256 (uncharacterized LOC101929256)
- LOC105378775
- LOC286189
- LPIN2 (lipin 2)
- PCDH20 (protocadherin 20)
- PCDH8 (protocadherin 8)
- PLS3 (plastin 3)
- PM20D2 (peptidase M20 domain containing 2)
- RPL30 (ribosomal protein L30)
- RRAS2 (RAS related 2)
- SLCO5A1 (solute carrier organic anion transporter family member 5A1)
- SLITRK4 (SLIT and NTRK like family member 4)
- SMAD9 (SMAD family member 9)
- SVIL (supervillin)
- TSHZ1 (teashirt zinc finger homeobox 1)
- WDR59 (WD repeat domain 59)
- YJEFN3 (YjeF N-terminal domain containing 3)

Down-regulated or lower (49):
ABR, ADCY2, AHCYL2, ARPP21, ATRNL1, BRINP1, CAMK1D, CDH9, CNTN3, COPB2, DDX10, EIF4B, ENOX1, GAP43, GNB5, GRIA3, KIAA1217, KIZ, KLF12, LOC105377567, MMP16, MPPED1, MTX2, MYH10, NAV1,
NEGR1, NETO1, NLGN4X, NRSN1, NXPH1, PAK5, PCDH7, PKNOX2, PPARGC1A, RYR2, SH3GL2, SHC3, SLC35F3, SPIRE1, TASP1, TENM2, TENM4, TLN2, TMEM178A, TMEM232, TNR, TRAK1, TTLL7, ZNF385B
